Compound: SB-381891
Species: Homo sapiens
Database: Probes & Drugs

Targets (17):
- CLK4 (CDC like kinase 4): inhibitor; biochemical pActivity 5.83
- FER (FER tyrosine kinase): inhibitor; biochemical pActivity 6.12
- PRKAG1 (protein kinase AMP-activated non-catalytic subunit gamma 1): inhibitor; biochemical pActivity 5.91
- GAK (cyclin G associated kinase): inhibitor; biochemical pActivity 6.12
- CDK7 (cyclin dependent kinase 7): inhibitor; biochemical pActivity 6.0
- EPHB2 (EPH receptor B2): inhibitor; biochemical pActivity 6.01
- GSK3A (glycogen synthase kinase 3 alpha): biochemical pActivity 6.59
- STK10 (serine/threonine kinase 10): biochemical pActivity 6.32
- SLK (STE20 like kinase): inhibitor; biochemical pActivity 6.88
- GSK3B (glycogen synthase kinase 3 beta): biochemical pActivity 6.59
- PTK2B (protein tyrosine kinase 2 beta): inhibitor; biochemical pActivity 6.1
- EPHA5 (EPH receptor A5): inhibitor; biochemical pActivity 5.88
- CLK1 (CDC like kinase 1): inhibitor; biochemical pActivity 5.91
- ERCC2 (ERCC excision repair 2, TFIIH core complex helicase subunit): inhibitor; biochemical pActivity 6.37
- TNK1 (tyrosine kinase non receptor 1): inhibitor; biochemical pActivity 6.23
- TNK2 (tyrosine kinase non receptor 2): inhibitor; biochemical pActivity 6.22
- EPHB4 (EPH receptor B4): inhibitor; biochemical pActivity 6.14
